# PD089925

Organism: Homo sapiens
Source: Probes & Drugs

Targets (4):
- DRD1 (dopamine receptor D1): biochemical pActivity 5.15
- DRD2 (dopamine receptor D2): cellular pActivity 4.41
- DRD3 (dopamine receptor D3): cellular pActivity 5.51
- DRD4 (dopamine receptor D4): cellular pActivity 7.18
